Organism: Homo sapiens
Source: GeneSigDB
Tissue: Breast
Study organism: Human
Platform: Agilent_HumanGenome
Source paper: PMID 20940404, SuppTableb1

Genes (108):
AARD ACSS2 ADAM19 ADD3 ADGRG1 ADRA1B AKR1B1 AKR1C3 ALDH3A1 ANO1 ANXA8L1 APOC1 ATP1B1 C5orf46 CALB2 CCDC9B CCN3 CD70 CDCA5 CDH11 CDK18 CENPV CHN1 CMTM7 COL7A1
COTL1 CPVL CRYAB CTSC CYBA CYP4X1 DEF8 DEFB1 DENND1C DHCR24 ENC1 FDFT1 FGFBP1 FJX1 FSCN1 GRHL1 IGFBP3 IL1R2 IL27RA INSIG1 ISL1 ITM2C KLK10 KLK3 KLK5
KLK6 KLK7 KLK8 KLK9 KRT6B KYNU LARP6 LEMD1 LMNA LRAT LSS LYPD3 MACROH2A2 MALL ME1 MICALL1 MSANTD3 MSMO1 MVD NCS1 NEK6 OAF OSBPL7 OSR1 OXTR
PCOLCE2 PHLDA1 PI3 PLAU PRSS23 PTGS1 PTMA RAB4B SBSPON SFRP1 SLC29A2 SOCS1 SOX9 STEAP3 SULF2 SUMO2 TGFBI TINAGL1 TK1 TM4SF1 TMEM158 TMEM97 TNC TNFRSF21 TNFSF9
TPM2 TRIM47 TSHZ2 TSPAN1 TYMS UBASH3B UQCRH ZNF488

Signature: Breast_Yang10_112genes
B. Down-regulated genes (N=112)
